GAD Gene-Disease Associations
Organism: Homo sapiens
Source: Harmonizome
Gene-disease associations curated from genetic association studies

## tenoxicam concentrations
disease cluster belonging to disease group pharmacogenomic (Genetic Association Database)
Genes: CYP2C9

## body mass; diabetes, type 2; energy expenditure
disease cluster belonging to disease group metabolic (Genetic Association Database)
Genes: UCP2

## diabetes, type 1; blood pressure, arterial; nephropathy in other diseases
disease cluster belonging to disease group immune (Genetic Association Database)
Genes: XYLT1, XYLT2

## duodenal ulcer; helicobacter infections; stomach ulcer; stomach; ulcer
disease cluster belonging to disease group infection (Genetic Association Database)
Genes: LTA, TNF

## tpmt activity
disease cluster belonging to disease group pharmacogenomic (Genetic Association Database)
Genes: MTHFR, TPMT, TYMS

## acute lung injury
Acute lung injury (ALI) is a diffuse heterogeneous lung injury characterized by hypoxemia, non cardiogenic pulmonary edema, low lung compliance and widespread capillary leakage. ALI is caused by any stimulus of local or systemic inflammation, principally sepsis. (Experimental Factor Ontology, EFO_0004610)
Genes: SOD3

## cardiovascular diseases; death
disease cluster belonging to disease group cardiovascular (Genetic Association Database)
Genes: TGFB1

## amyotrophic lateral sclerosis; dementia;
disease cluster belonging to disease group neurological (Genetic Association Database)
Genes: SOD1

## coronary disease; coronary heart disease; diabetes mellitus type ii; diabetes mellitus, type 2; vitamin d deficiency
disease cluster belonging to disease group cardiovascular (Genetic Association Database)
Genes: VDR

## body weight; hypertension
disease cluster belonging to disease group unknown (Genetic Association Database)
Genes: AGT

## metabolic diseases; metabolic syndrome x
disease cluster belonging to disease group metabolic (Genetic Association Database)
Genes: FABP2, LEPR, MTHFR

## epidermolysis bullosa; pruritus
disease cluster belonging to disease group unknown (Genetic Association Database)
Genes: COL7A1, MMP1

## body weight; cardiovascular diseases; obesity
disease cluster belonging to disease group metabolic (Genetic Association Database)
Genes: ADRB3

## spinal cord compression; spinal osteophytosis
disease cluster belonging to disease group unknown (Genetic Association Database)
Genes: APOE

## increased plasma triglyceride levels
disease cluster belonging to disease group metabolic (Genetic Association Database)
Genes: FABP1

## late-onset alzheimer's disease.
disease cluster belonging to disease group neurological (Genetic Association Database)
Genes: MTHFR

## growth hormone deficiency
Insufficient production of growth hormone, which is produced by the anterior pituitary gland. Growth hormone is a major participant in control of growth and metabolism. (Human Phenotype Ontology, HP_0000824)
Genes: GHR

## pancreatitis; pancreatitis, alcoholic; pancreatitis, chronic
disease cluster belonging to disease group immune (Genetic Association Database)
Genes: PON1

## body weight; diabetes mellitus, insulin-dependent; diabetes mellitus, type 1; fetal weight; obesity; pregnancy in diabetics
disease cluster belonging to disease group metabolic (Genetic Association Database)
Genes: LEP, LEPR

## body weight; puberty, delayed
disease cluster belonging to disease group unknown (Genetic Association Database)
Genes: LEP, LEPR

## arrhythmias, cardiac; ventricular premature complexes
disease cluster belonging to disease group cardiovascular (Genetic Association Database)
Genes: CYP2D6

## tamoxifen, metabolism
disease cluster belonging to disease group pharmacogenomic (Genetic Association Database)
Genes: CYP2B6, CYP2C9, CYP2D6

## coronary artery disease; hyperlipidemia, familial combined
disease cluster belonging to disease group cardiovascular (Genetic Association Database)
Genes: CETP

## vascular endothelial growth factor a
disease cluster belonging to disease group cardiovascular (Genetic Association Database)
Genes: ZFPM2

## chronic renal failure; diabetes mellitus, insulin-dependent; diabetes mellitus, type 1; diabetes mellitus, type 2; diabetic nephropathies; diabetic nephropathy; kidney failure, chronic
disease cluster belonging to disease group unknown (Genetic Association Database)
Genes: ACE

## angina, unstable; myocardial infarction; syndrome; unstable angina
disease cluster belonging to disease group cardiovascular (Genetic Association Database)
Genes: ACE, AGT, AGTR1, GJA4, MMP3, SERPINE1

## adrenal gland neoplasms; adrenal neoplasm; paraganglioma; pheochromocytoma
disease cluster belonging to disease group cancer (Genetic Association Database)
Genes: RET, SDHB, SDHC, SDHD, TMEM127, VHL

## coronary disease; myocardial infarction; stroke
disease cluster belonging to disease group cardiovascular (Genetic Association Database)
Genes: LTA

## serotonin transporter- pro-inflammatory bias
disease cluster belonging to disease group immune (Genetic Association Database)
Genes: SLC6A4

## coronary artery disease; dyslipidemias
disease cluster belonging to disease group cardiovascular (Genetic Association Database)
Genes: LPA

